# Hyperleukocytosis

Organism: Homo sapiens
Source: DisGeNET, all sources
Class: Disease or Syndrome

Score below 0.1, mostly text-mined (21):
- KMT2A (lysine methyltransferase 2A)
- FLT3 (fms related receptor tyrosine kinase 3)
- MME (membrane metalloendopeptidase)
- CD19 (CD19 molecule)
- CD34 (CD34 molecule)
- OPN1SW (opsin 1, short wave sensitive)
- BCR (BCR activator of RhoGEF and GTPase)
- CRP (C-reactive protein)
- CSF3 (colony stimulating factor 3)
- FUS (FUS DNA/RNA binding protein)
- FUT4 (fucosyltransferase 4)
- IDH1 (isocitrate dehydrogenase (NADP(+)) 1)
- MYH11 (myosin heavy chain 11)
- NPM1 (nucleophosmin 1)
- ABCB1 (ATP binding cassette subfamily B member 1)
- RARA (retinoic acid receptor alpha)
- GDE1 (glycerophosphodiester phosphodiesterase 1)
- TSLP (thymic stromal lymphopoietin)
- C1QL3 (complement C1q like 3)
- ALL1 (Leukemia, acute lymphocytic, susceptibility to, 1)
- PPR1 (Photoparoxysmal response 1)

UMLS: C4324336
